# Gonadal Dysgenesis, 46,XY

Organism: Homo sapiens
Source: DisGeNET, curated associations
Class: Disease or Syndrome

Associated genes (8):
- SRY (sex determining region Y): score 0.40; CTD; 1 papers
- NR5A1 (nuclear receptor subfamily 5 group A member 1): score 0.35; CTD; 3 papers
- SOX9 (SRY-box transcription factor 9): score 0.33; ORPHANET; 1 papers
- DMRT1 (doublesex and mab-3 related transcription factor 1): score 0.32; ORPHANET; 1 papers
- MAP3K1 (mitogen-activated protein kinase kinase kinase 1): score 0.32; ORPHANET; 1 papers
- ZFPM2 (zinc finger protein, FOG family member 2): score 0.32; GENOMICS_ENGLAND; 1 papers
- WT1 (WT1 transcription factor): score 0.31; ORPHANET; 1 papers
- CBX2 (chromobox 2): score 0.30; ORPHANET; 1 papers

UMLS: C0018054
